# Allan-Herndon-Dudley syndrome

Organism: Saccharomyces cerevisiae S288C
Source: Alliance of Genome Resources disease annotations
Evidence codes: IEA electronic annotation

A syndrome that has material basis in mutation in the MCT8 gene on chromosome Xq13.

Associated genes (4):
- ESBP6 (Esbp6p): implicated via orthology, IEA based on SLC16A2 (Hsa), Slc16a2 (Mmu)
- MCH2 (Mch2p): implicated via orthology, IEA based on Slc16a2 (Mmu)
- MCH4 (Mch4p): implicated via orthology, IEA based on Slc16a2 (Mmu)
- MCH5 (riboflavin transporter): implicated via orthology, IEA based on Slc16a2 (Mmu)

Identifier: DOID:0050631
Synonyms: AHDS; Allan-Herndon syndrome; MCT8 (SLC16A2)-specific thyroid hormone cell transporter deficiency; mental retardation and muscular atrophy; Monocarboxylate Transporter 8 (Mct8) Deficiency; Monocarboxylate transporter-8 deficiency
Parent terms: is a X-linked recessive disease; is a syndrome; is a muscular atrophy; is a Muscle Hypotonia; is a X-Linked Intellectual Developmental Disorders
